Phenotype: utilization of carbon source: delayed (galactose)
Species: Saccharomyces cerevisiae S288C
Database: Saccharomyces Genome Database phenotype annotations
Parent terms: is a utilization of carbon source: delayed

Genes whose perturbation gives this phenotype (1):
- GAL3 (transcriptional regulator GAL3): unspecified, classical genetics, onset of fermentation is delayed an average of 72 hours PMID:1245460
